Organism: Homo sapiens
Source: Harmonizome dataset CTD Gene-Chemical Interactions
Set type: chemical
Association: gene-chemical associations by manual literature curation
Measurement: association by literature curation

Genes (14):
- IL6 (interleukin 6)
- MUC5AC (mucin 5AC, oligomeric mucus/gel-forming)
- ITGB4 (integrin subunit beta 4)
- RELA (RELA proto-oncogene, NF-kB subunit)
- CYP2B6 (cytochrome P450 family 2 subfamily B member 6)
- NOS2 (nitric oxide synthase 2)
- IL1B (interleukin 1 beta)
- BCL2 (BCL2 apoptosis regulator)
- CXCL8 (C-X-C motif chemokine ligand 8)
- CYP3A4 (cytochrome P450 family 3 subfamily A member 4)
- TNF (tumor necrosis factor)
- NFKB1 (nuclear factor kappa B subunit 1)
- FASLG (Fas ligand)
- LAMC2 (laminin subunit gamma 2)

Set: Roxithromycin
Link: http://ctdbase.org/detail.go?type=chem&acc=D015575
